GAMMA-TUBULIN COMPLEX
Homo sapiens, Enrichr library COMPARTMENTS Curated 2025

Set type: proteins located in a subcellular compartment
Resource: https://compartments.jensenlab.org/Search

Genes (16):
TUBG2, MZT2B, CPAP, MARK4, NME7, TUBGCP5, TOPORS, MZT2A, TUBGCP2, TUBGCP6, BRCA1, BLOC1S2, TUBG1, TUBGCP4, TUBGCP3, MZT1
